Disease: Infantile glycine encephalopathy
Species: Homo sapiens
Database: Orphanet rare diseases and associated genes
Description: Infantile glycine encephalopathy is a mild to severe form of glycine encephalopathy (GE), characterized by early hypotonia, developmental delay and seizures.
Identifier: ORPHA:289860
Parent terms: is a Glycine encephalopathy

Associated genes (4):
- SLC6A9 (solute carrier family 6 member 9): disease-causing germline mutation(s), PMID:27481395
- AMT (aminomethyltransferase): disease-causing germline mutation(s) (loss of function), PMID:20301531
- GLDC (glycine decarboxylase): disease-causing germline mutation(s), PMID:20301531
- GCSH (glycine cleavage system protein H): disease-causing germline mutation(s), PMID:20301531
